Organism: Pseudomonas aeruginosa PAO1
Source: Gene Ontology annotations
Aspect: molecular function
Evidence codes: IEA electronic annotation

Genes annotated directly (1):
- gltB: enables, IEA

GO term: glutamate synthase (NADPH) activity
Catalysis of the reaction: 2 L-glutamate + NADP+ = 2-oxoglutarate + L-glutamine + H+ + NADPH. This is a two-step reaction: (a) L-glutamate + NH4+ = L-glutamine + H2O, (b) L-glutamate + NADP+ + H2O = NH4+ + 2-oxoglutarate + NADPH + H+.
Identifier: GO:0004355
Synonyms: NADPH GOGAT
Parent terms: is a glutamate synthase activity
